Organism: Saccharomyces cerevisiae S288C
Source: Gene Ontology annotations
Aspect: cellular component
Evidence codes: IBA biological aspect of ancestor; IDA direct assay; IEA electronic annotation

Genes annotated directly (17):
- SPR28 (septin SPR28): located in, IDA PMID:18826657
- STU2 (Stu2p): located in, IDA PMID:11511347
- NUF2 (kinetochore-associated Ndc80 complex subunit NUF2): located in, IDA PMID:11266451
- STU1 (Stu1p): is active in, IBA
- FIN1 (Fin1p): located in, IDA PMID:17804403
- SPC19 (Spc19p): located in, IEA
- CDC11 (septin CDC11): located in, IDA PMID:18826657
- KIP3 (tubulin-dependent ATPase KIP3): is active in, IDA PMID:16533946
- DAD1 (Dad1p): is active in, IBA
- SLI15 (Sli15p): located in, IDA PMID:11724818
- SPC34 (Spc34p): located in, IEA
- CDC10 (septin CDC10): located in, IDA PMID:18826657
- KIP1 (Kip1p): is active in, IBA | located in, IDA PMID:1618910
- IPL1 (aurora kinase): is active in, IBA | located in, IDA PMID:11511347; IDA PMID:11724818
- SPC72 (gamma-tubulin complex subunit SPC72): located in, IDA PMID:9382872
- BIK1 (Bik1p): located in, IDA PMID:11511347
- CIN8 (kinesin motor protein CIN8): is active in, IBA | located in, IDA PMID:11511347; IDA PMID:1618897

Further genes annotated to more specific terms (3):
- DAM1 (Dam1p)
- DSL1 (Dsl1p)
- DYN1 (dynein heavy chain)

GO term: spindle microtubule
Any microtubule that is part of a mitotic or meiotic spindle; anchored at one spindle pole.
Identifier: GO:0005876
Parent terms: is a microtubule; part of spindle
Child terms with annotated genes: astral microtubule (5); polar microtubule (3); kinetochore microtubule (4); mitotic spindle microtubule (2)
